increased b-wave implicit time
Mus musculus, Mouse Genome Informatics, Mammalian Phenotype annotations of single-gene genotypes

increase in the time from the onset of light stimulus to the peak of the b-wave

Identifier: MP:0012150
Synonyms: delayed b-wave implicit time; prolonged b-wave implicit time
Parent terms: is a abnormal b-wave implicit time

Genes whose perturbation gives this phenotype (4):
- Rbp4 (retinol binding protein 4, plasma): Rbp4<tm2Zhel>/Rbp4<tm2Zhel> PMID:26974396
- Lrit3 (leucine-rich repeat, immunoglobulin-like and transmembrane domains 3): Lrit3<tm1Lex>/Lrit3<tm1Lex> PMID:24598786
- Cfap418 (cilia and flagella associated protein 418): Cfap418<em3Jyang>/Cfap418<em3Jyang> PMID:29440555
- Fam161a (family with sequence similarity 161, member A): Fam161a<Gt(462E7)Cmhd>/Fam161a<Gt(462E7)Cmhd> PMID:24833722
